Transcription factor: NEUROG2 (neurogenin 2) (part 3 of 4)
Species: Homo sapiens
Database: UniBind robust binding sites
Method: ChIP-seq peaks with a well-placed motif match, within 1000 bases of a transcription start site; from most of the collection's experiments

Genes with a site, most supported first, continued:
ANKRD65, ENSG00000227589, KCNAB2, HES3, H6PD, PGD, ENSG00000253086, RNU5E-4P, ENSG00000278480, SH2D5, AL663074.1, ENSG00000235052, ELOA, GALE, AL031280.1, DHDDS, FNDC5, DNALI1, ENSG00000237749, LOC100128362, AL391730.2, ZMYND12, PPCS, ATP6V0B, ENSG00000285649,
RPS8, AL592166.1, SNORD55, PODN, ENSG00000277397, ENSG00000230138, NFIA-AS1, MIR6068, DNAJC6, ENSG00000290094, PDE4B, MIER1, SLC35D1, LRRC40, SRSF11, LRRC8D, ENSG00000272931, AL391497.1, ENSG00000287372, SNX7, LOC124904580, AGL, ENSG00000225938, ENSG00000226822, ATXN7L2,
CSF1, OLFML3, MIR942, VTCN1, NOTCH2P1, RNVU1-2A, NBPF20, ENSG00000274020, ENSG00000280649, ENSG00000285062, GOLPH3L, CDC42SE1, ENSG00000231827, PIGM, COPA, NCSTN, MPZ, SH2D1B, ENSG00000231424, RABGAP1L-AS1, TOR1AIP1, AL353708.3, IER5, ENSG00000289589, RGS16,
RNF2, RN7SKP126, GPR25, LEMD1-AS1, RAB3GAP2, HHIPL2, MIA3, SUSD4, LOC101927143, STUM, ITPKB, ARF1, IBA57, ENSG00000229367, ENSG00000213028, ENSG00000227236, GNG4, ADSS2, HNRNPU, BX323046.1, AL591848.3, ZNF496, ZNF496-DT, ENSG00000289728, ENSG00000233117,
TASOR2, CELF2, OTUD1, AL512603.2, ENSG00000289188, ZEB1, ZEB1-AS1, NRP1, ZNF33A, LOC102724323, FAM170B, BICC1, ZNF365, ENSG00000285837, LOC283045, AIFM2, CHST3, PPP3CB, PPP3CB-AS1, ZNF503, ZNF503-AS2, AC010997.3, PLAC9, ENSG00000270874, SLC35G1,
ALDH18A1, ENSG00000232230, CHUK, ENSG00000227492, ITPRIP, AL139407.1, SFXN4, AP006621.4, AP2A2, SLC67A1, RNU1-91P, OR52B3P, AKIP1, TMEM9B, ENSG00000254860, IPO7, ENSG00000289518, ENSG00000254554, ENSG00000255400, BMAL1, SAAL1, ENSG00000255254, CAPRIN1, LOC101929918, CHRM4,
NR1H3, ACP2, PGA5, ENSG00000289562, CATSPERZ, FRMD8, MIR6753, MIR4692, ATG16L2, ARHGEF17-AS1, PGM2L1, AP001372.1, AP001085.1, MIR548AL, THRSP, DLG2, AP003718.1, SESN3, ENSG00000271412, ENSG00000254590, MIR125B1, CCDC15, CCDC15-DT, TIRAP, LOC101929538,
ENSG00000285735, LINC00942, LTBR, LPCAT3, NECAP1, ENSG00000279865, GPRC5A, ENSG00000256346, PDE3A, SPX, KIF21A, PLEKHA8P1, ANO6, PCED1B-AS1, TMEM106C, ENSG00000279840, DHH, PRPF40B, FAIM2, ENSG00000271490, MYG1, MYG1-AS1, TARBP2, AC023509.3, XPOT,
CPM, PAWR, ENSG00000258048, AC073655.3, TMCC3, RPL14P4, VEZT, FGD6, ANO4, UQCC6, AC007649.1, ERP29, TMEM116, RPLP0, RPS20P31, COQ5, KDM2B, SETD1B, LINC01089, TNFRSF19, ENSG00000289332, GPR12, LNX2, ENSG00000186184, ENSG00000289852,
ENSG00000275559, ENSG00000276089, MYCBP2, LOC127898562, ABCC4, MBNL2, FARP1, ARGLU1, ENSG00000272274, NAXD, NAXD-AS1, SLC9D1, TRAV34, DHRS4L1, AP4S1, STRN3, ENSG00000151327, LOC105370460, RN7SL1, ENSG00000214900, GNG2, AL365295.2, SOCS4, WDHD1, DHRS7,
SIX1, SIX4, RDH11, GALNT16, AL359317.1, SLC8A3, TTC9, TTC9-DT, ENSG00000259115, YLPM1, LINC01629, TMED8, SAMD15, TTC8, AL096869.3, PPP4R3A, RIN3, UBR7, GON7, AL110504.1, LOC105370670, ENSG00000258404, KLC1, ENSG00000270591, ENSG00000288726,
AVEN, GOLGA8B, BMF, AC013356.3, CCDC32, CHAC1, SERINC4, ENSG00000262560, RNA5SP395, MYO5C, ENSG00000287500, NEDD4, TCF12, RPS13P7, CLPX, TLE3, SIN3A, ST20-MTHFS, ENSG00000288604, ARNT2, ARNT2-DT, WHAMM, C15orf40, ENSG00000260608, ENSG00000288850,
AC012291.2, ENSG00000286505, MFGE8, SCDAL, DDX11L10, HBA1, ENSG00000290010, METRN, ENSG00000280062, SYNGR3, IL32, ADCY9, UBALD1, USP7-AS1, AC010654.1, AC007601.2, ERCC4, AF001548.1, AC109449.1, VKORC1, ENSG00000255439, ENSG00000280160, ZNF843, NETO2, ENSG00000260281,
RNU6-20P, AC012322.1, NOL3, EXOC3L1, PLEKHG4, SLC7A6, TERF2, ZNF19, PHLPP2, AC009097.4, FA2H, ZNRF1, AC099524.1, ENSG00000289733, MBTPS1, ENSG00000260018, MEAK7, AC126696.1, BANP, SPIRE2, NXN, ENSG00000279340, ENSG00000280280, CAMTA2, AC004771.3,
ENSG00000262678, SMIM48, LOC105371509, PLSCR3, ATP1B2, RANGRF, RPL9P2, FLII, ALDH3A2, AC115989.1, ENSG00000214832, KCNJ12, SARM1, AC002094.4, ENSG00000263709, LOC124900394, ENSG00000266120, MRM1, IKZF3, PSMD3, TOP2A, KRTAP4-6, KRTAP9-1, ENSG00000229351, ZNF385C,
NBR2, LINC00910, ENSG00000288909, COPZ2, MIR152, CBX1, EME1, NME2, TSPOAP1, TBX2, AC005746.2, ENSG00000267280, DCAF7, ENSG00000288894, DDX5, LRRC37A3, AMZ2, AC005332.1, VCF1, MTNAP1, PGS1, CARD14, TBCD, METRNL, TMEM200C,
LOC121725015, AP001021.3, MTCL1, GNAL, MPPE1, AP001269.4, ENSG00000266955, LINC01902, RNY4P37, ATP8B1, ZNF532, PTGR3, ENSG00000280205, SLC66A2, RBFADN, FSTL3, ARHGAP45, NCLN, SH3GL1, ARHGEF18, ENSG00000267852, ZNF426, ZNF426-DT, ECSIT, GADD45GIP1,
ENSG00000279198, SLC5A5, ENSG00000279617, ENSG00000269019, ZNF253, ZNF486, ZNF730, IGFLR1, OVOL3, ZNF829, ZNF568, FBXO27, ENSG00000288919, AXL, ENSG00000268997, RPS19, ERFL, APOC2, ENSG00000267395, EHD2, ENSG00000267685, HRC, TMEM238, ZNF581, ZNF8-ERVK3-1,
ZNF8-DT, ZNF8, RPS5, ZNF324B, HPCAL1, GREB1, MIR4429, TP53I3, ENSG00000286707, RNA5SP89, LOC100505774, CLIP4, ALK, BIRC6, LINC02613, ARHGEF33, SOS1, ATP6V1E2, UGP2, ENSG00000289943, MEIS1-AS2, PPP3R1, AC017083.1, EXOC6B, ENSG00000291142,
MAL, ANKRD36, ENSG00000271569, ACTR1B, TSGA10, AC079447.1, C2orf15, LINC01104, RFX8, LINC01886, ENSG00000286481, QTMAN, LYPD6, MMADHC, MMADHC-DT, RIF1, ACVR1, EIF3EP2, OLA1, ENSG00000223976, IFT70B, IFT70A, ENSG00000237964, TMEFF2, PGAP1,
ZDBF2, IDH1, IDH1-AS1, FN1, ENSG00000230695, LINC00607, AC009955.2, SP100, AC017104.1, DIS3L2P1, ENSG00000237126, NEU2, USP40, AGAP1, LRRFIP1, HES6, ANKMY1, DUSP28, SMOX, SNX5, MGME1, ENSG00000279164, PYGB, GINS1, ZNF337,
REM1, DEFB124, PXMP4, PROCR, ENSG00000234274, SCAND1, DLGAP4-AS1, ELMO2, LINC01271, CDH4-AS2, ENSG00000289236, USP25, ENSG00000227054, MAP3K7CL, LOC124905013, CBR3, CBR3-AS1, HLCS-AS1, ENSG00000289445, AP001476.3, ZNF74, BCRP4, ZNF70, ENSG00000276675, ZNRF3-AS1,
CABP7, CABP7-DT, PISD, POLR2F-AS1, CBX6, TRMU, ADM2, CRBN, ENSG00000199815, LOC124900561, ENSG00000272410, RNU6-377P, KAT2B, ZNF385D-AS2, AZI2, ZCWPW2, ENSG00000283563, SLC25A38, AC104850.2, CTNNB1, HHATL, PTPN23, PTPN23-DT, GPX1, TUSC2,
PHF7, BAP1, ARHGEF3-AS1, ENSG00000283511, ADAMTS9, ENSG00000232830, CBLB, ENSG00000288848, PHLDB2, LINC02044, SPICE1, ENSG00000285943, RABL3, GTF2E1, UBA5, STAG1, STAG1-DT, NME9, PIK3CB, SLC25A36, ENSG00000241526, CHST2, ENSG00000240216, ENSG00000241947, ENSG00000230457,
IL12A-AS1, RNU7-136P, AC131211.1, RN7SKP40, GNB4, ENSG00000289747, RNF4, DOK7, SH3TC1, ENSG00000249930, LCORL, SLIT2, ADGRA3, TMEM165, SRD5A3-AS1, ADGRL3, NPFFR2, FGF5, BMP3, NUDT9, ENSG00000288563, BMPR1B, CENPE, CYP2U1, TIFA,
NDST3, ENSG00000251526, RN7SKP235, ENSG00000183432, SH3D19, DCHS2, PALLD, AC080188.1, ENSG00000289249, ING2, ING2-DT, CCDC110, ENSG00000249679, TLR3, CYP4V2, FLJ38576, FRG1, FRG1-DT, ENSG00000279979, DAP, DAP-DT, RAI14, ENSG00000251215, GHR, PARP8,
ENSG00000289056, PELO-AS1, KIF2A, ADAMTS6, MRPS27, ANKRA2, UTP15, HMGCR, AC008897.2, ENSG00000205464, EDIL3, EDIL3-DT, CAST, AC009126.1, LINC01950, TICAM2, ENSG00000249249, DMXL1, ENSG00000249494, MARCHF3, ISOC1, RAD50, XTBD1, ETF1, ENSG00000289155,
LINC01844, ENSG00000285605, PDGFRB, SYNPO, MFAP3, FAM114A2, C1QTNF2, ZBED8, TENM2, WWC1, FBXW11, ENSG00000288799, FAF2, AC113391.2, FGFR4, RGS14, B4GALT7, ZFP2, RUFY1, SQSTM1, TRIM52, ENSG00000248275, FOXQ1, ENSG00000232999, LOC124906551,
PSMG4, AL139095.5, BMP6, SLC35B3, ENSG00000285219, NEDD9, LOC101928253, HIVEP1, ENSG00000217585, MYLIP, MIR4639, H3C2, H3C6, H2AC11, TRIM39, HCG18, ENSG00000270604, ATAT1, BRD2, AL645941.3, DAXX, PACSIN1, STK38, CDKN1A, DINOL,
KIF6, YIPF3, NUDT19P4, FBXO9, LOC128031835, LRRC1, LRRC1-DT, BAG2, ENSG00000226803, CGAS, ENSG00000218483, HTR1B, LINC02542, PNRC1, DDO, Z97989.1, ENSG00000169075, LOC102723341, RNF146, PTPRK, ENSG00000289190, AL450270.1, ENSG00000286646, PEX7, SYNJ2,
TMEM181, ENSG00000213076, RSPH3, TAGAP-AS1, SOD2, LOC102724087, ENSG00000146521, AL009178.3, DNAAF5, PRKAR1B, CHST12, FAM220A, SMIM10L3, HDAC9, RAPGEF5, HOXA3, JAZF1, ENSG00000234336, HERPUD2, HERPUD2-AS1, RALA, AC004837.4, AC004870.4, BCL7B, GTF2IRD1,
SPACDR, SLC12A9, SLC12A9-AS1, PLOD3, ZNHIT1, LNCPRESS1, NAPEPLD, ENSG00000288914, ENSG00000289360, PUS7, CBLL1, CBLL1-AS1, ENSG00000277583, MIR6132, POT1, ENSG00000224897, ENSG00000289434, UBE2H, MKLN1, LINC-PINT, TMEM140, CREB3L2-AS1, PARP12, KDM7A, TRBV6-7,
RBM33, RBM33-DT, AC009403.2, ESYT2, AGPAT5, ENSG00000249898, PPP1R3B, ENSG00000248538, NUDT18, ENSG00000253567, ADGRA2, FGFR1, TACC1, AC048387.1, GOLGA7, SLC20A2, SMIM19, RNF170, HOOK3, MCM4, ENSG00000289275, LOC101929268, ENSG00000233858, RNU6ATAC32P, RPS20,
SNORD54, ENSG00000253603, AC084082.1, ENSG00000253784, PKIA, AC009686.2, AC084346.1, INTS8, PTDSS1, ENSG00000253105, UBR5, KLF10, ENSG00000253819, AC090193.1, LINC00861, ENSG00000289316, RNA5SP278, ENSG00000255530, RNU6-1073P, PDCD1LG2, UHRF2, GLDC, SAXO1, RRAGA, MIR31HG,
TUBB8P1, UBE2R2-AS1, UBE2R2, DNAJB5-DT, DNAJB5, FANCG, TMEM8B, HINT2, TOMM5, ENSG00000256966, KLF9, DIRAS2, NFIL3, CARD19, LOC101927993, ENSG00000213761, ENSG00000277465, GNG10, UGCG, ENSG00000225513, RGS3, WHRN, ENSG00000270917, LOC645482, GGTA1,
MIR600, PBX3, RN7SL665P, AL157938.2, NACC2, CR392000.2, EDF1, DPH7, LOC124900492, SRPX, LOC124905176, ENSG00000288856, ATP6AP2, SLC38A5, PORCN, FTX, TCEAL3, RNF113A, NDUFA1, ZBTB33, RNU6-972P, MAMLD1, VMA21, AF274853.1, SSR4,
EMD, FAM3A, AC006157.1, TTTY14, ENSG00000272438, SCNN1D, PUSL1, MMP23B, SKI, PANK4, PRXL2B, ENSG00000289610, MEGF6, LRRC47, PLEKHG5, UBE4B, RNU1-1, AL137802.2, BX284668.6, ENSG00000290122, RAP1GAP, HSPG2, HMGCL, RNU6-110P, AHDC1,
PPP1R8, ENSG00000286433, SNHG12, SNORA16A, FABP3, RN7SKP16, AGO4, MTF1, NFYC, AC093151.8, LOC124904721, B4GALT2, TMEM53, ARMH1, ENSG00000234379, ENSG00000213478, TTC39A-AS1, OSBPL9, OMA1, AL035411.3, FGGY, USP1, GIPC2, SSX2IP, GBP2,
ZNF326, ENSG00000228175, DR1, ENSG00000223745, PTBP2, GPR88, AHCYL1, KCNC4, KCNC4-DT, CHI3L2, DENND2D, HIPK1, HIPK1-AS1, CSDE1, ENSG00000224238, ENSG00000290121, ENSG00000291242, PDZK1P1, RNVU1-27, ENSG00000206828, LINC00869, SF3B4, RPRD2, S100A3, LOC343052,
GBA1, BGLAP, AL365181.1, BCAN-AS2, INSRR, MIR765, CD1D, ENSG00000227295, NHLH1, ENSG00000289141, MIR4654, MGST3, ENSG00000289466, GORAB, GORAB-AS1, ENSG00000213060, RC3H1, RC3H1-DT, MRPS14, RASAL2, TEX35, LOC101928866, TOR3A, STX6, C1orf21,
ENSG00000290066, ETNK2, GOLT1A, PPP1R15B, ENSG00000288934, AL590138.1, AL606753.2, G0S2, KCNH1, ENSG00000234233, NEK2, NEK2-DT, ANGEL2, KCNK2, EPRS1, DISP1, ENSG00000227711, RHOU, LOC124904546, MAP1LC3C, DIP2C-AS1, KLF6, ENSG00000288755, LOC107984195, LINC00707,
ENSG00000285988, RNU6-1095P, MCM10, LOC105376419, AL358780.1, PRTFDC1, AL512598.1, ENSG00000285859, MPP7, ENSG00000282996, MAP3K8, ENSG00000289874, AL121748.1, TLK2P2, ENSG00000226808, ENSG00000279822, ENSG00000221184, ANXA7, SYNPO2L, LINC00856, ANXA11, DYDC2, NUTM2A-AS1, LINC00863, PAWRP1,
LCOR, R3HCC1L, SLC25A28, ENSG00000260475, PKD2L1, NDUFB8, ENSG00000255339, CUEDC2, CNNM2, LOC107984265, NEURL1, RBM20, ENSG00000289954, LOC101927692, RNU6-1121P, NSMCE4A, C10orf88, AL731577.2, ENSG00000289280, BNIP3, AL451069.2, ECHS1, IFITM1, AC136475.2, CEND1,
BRSK2, DUSP8, KRTAP5-2, CTSD, AC068580.1, ENSG00000250644, CDKN1C, OR52H1, MRPL17, GALNT18, ENSG00000255309, ENSG00000256282, ARL14EP, ARL14EP-DT, EIF3M, CD59, PAMR1, AL138812.1, AC068205.2, SLC35C1, DGKZ, PTPMT1, CNOT12, FAM111B, ENSG00000289635,
VPS37C, ENSG00000279878, BEST1, ZFTA, TRPT1, NUDT22, VEGFB, AP001453.1, GPR137, MIR192, MIR194-2, POLA2, ENSG00000285816, AP000944.6, SLC25A45, NEAT1, ENSG00000278144, ENSG00000290057, SNX32, RAB1B, ENSG00000254762, YIF1A, MIR6860, IGHMBP2, MRPL21,
MRGPRF, ENSG00000255606, CTTN, ENSG00000246889, SHANK2, CLPB, PDE2A, PDE2A-AS1, AP003065.2, ARHGEF17, RELT, GDPD4, NARS2, ENSG00000255541, PICALM, ENSG00000279297, CHORDC1, ENSG00000280367, ENSG00000245552, DYNC2H1, CUL5, AP003307.1, ATM, CADM1-AS1, PCSK7,
RNF214, DDX6, AP004609.3, CXCR5, USP2, ENSG00000254607, SNX19, LINC02730, WNT5B, TEAD4, AC005865.2, ENSG00000291189, CRACR2A, U47924.1, CLSTN3, AC018653.3, AC092490.2, ENSG00000244573, ENSG00000290040, AC010168.2, ENSG00000255727, ST8SIA1, CCDC91, AC022364.1, LINC02386,
TSPAN11, ENSG00000256984, DENND5B, DENND5B-AS1, DIP2B, SLC11A2, SMAGP, OR7E47P, RARG, SLC61A1, CALCOCO1, MIR148B, ENSG00000289854, ZNF385A, ITGA5, DGKA, MYL6B, ENSG00000274569, AC024884.2, ENSG00000273536, SHMT2, AC137834.2, DCTN2, OS9, LOC105369187,
TRHDE, ENSG00000236333, NR2C1, MIR331, NTN4, AC138360.1, RPL9P24, TTC41P, ENSG00000289557, TCP11L2, PRDM4, PHETA1, LINC02356, ENSG00000257359, MAP1LC3B2, VSIG10, SRSF9, MIR7107, LRRC43, ENSG00000279071, LOC124903045, TMEM132B, EP400P1, ENSG00000280287, ENSG00000280311,
LINC00327, AL353789.1, USP12, ENSG00000230641, USPL1, ALOX5AP, MEDAG, ENSG00000270008, LINC02343, LHFPL6, CCDC122, LACC1, ITM2B, RCBTB2, AL157813.1, ENSG00000287599, ENSG00000289900, LOC124903185, MTND4P1, GPC6-AS1, ENSG00000234354, COL4A2, COL4A1, ZNF219, HNRNPC,
TRDV1, ENSG00000280129, ACIN1, HOMEZ, BCL2L2-PABPN1, RNF31, ENSG00000259529, PAX9, FOXA1, TTC6, FBXO33, ENSG00000288855, ENSG00000258503, LGALS3, KTN1-AS1, MTHFD1, ENSG00000234911, MAX-AS1, LOC107984709, ACTN1, SMOC1, LOC646548, PCNX1, AC004825.2, DCAF4,
AC005280.2, ENSG00000285006, RIOX1, MIR4505, VASH1, ENSG00000258569, TDP1, AL356017.1, BDKRB2, ENSG00000258691, ENSG00000259717, RPL17P4, AL049840.6, C14orf180, PLD4, CYFIP1, APBA2, GREM1, SPRED1, ENSG00000278621, AC020658.3, ENSG00000279409, DLL4, EXD1, CHP1,
NDUFAF1, LTK, JMJD7-PLA2G4B, JMJD7, AC020659.2, SNAP23, AC090510.4, SERF2, BLOC1S6, SLC12A1, MYEF2, CTXN2, DMXL2, MIR1266, ENSG00000285253, TCF12-DT, CGNL1, MYO1E, ANKDD1A, AC013553.4, FEM1B, ENSG00000260657, ARIH1, ENSG00000261423, NEO1,
ARID3B, ENSG00000261232, ABHD17C, UBE2Q2P2, ZSCAN2, ENSG00000259416, AEN, MAN2A2, MCTP2, ENSG00000259579, CHSY1, SNRPA1, SNRPA1-DT, RNU6-807P, NME4, METTL26, AC006111.2, CORO7-PAM16, CORO7, ENSG00000285952, EMP2, AC007220.1, GSPT1, AC136443.3, MIR3179-1,
SYT17, AF001550.1, ARHGAP17, AC133552.5, GSG1L, AC009093.2, ENSG00000284685, CDIPT, CDIPTOSP, AC120114.2, ALDOA, AC093512.1, ZNF48, ZNF646, AC026470.2, ZNF423, HEATR3, ENSG00000259843, AC007728.3, HERPUD1, ADGRG1, LOC388282, NAE1, PDP2, AC027682.6,
NRN1L, LCAT, UTP4, CHTF8, DERPC, ZNF821, AC009127.1, AC116667.2, ENSG00000261227, KIAA0513, ENSG00000289551, AC018695.6, C16orf95, C16orf95-DT, PABPN1L, ANKRD11-AS2, VPS53, TIMM22, SLC43A2, MIR22, WDR81, OR1E2, KIF1C, INCA1, ZFP3,
ZFP3-DT, NLGN2, TMEM256, ENSG00000262481, AURKB, PLD6, RASD1, SHMT1, CCDC144CP, ENSG00000266009, FOXN1, PROCA1, MIR4724, MYO1D, MYO1D-DT, AC022916.1, SLFN12, LYZL6, AC243773.2, DUSP14, ENSG00000289110, LOC105371757, THRA, KRTAP3-1, KRTAP4-12,
KRTAP9-3, NKIRAS2, DNAJC7, STAT5B, AC099811.5, ENSG00000267765, WNK4, NBR1, ENSG00000267002, ENSG00000267340, ATXN7L3, ENSG00000267750, MYL4, SP2, ENSG00000264920, HOXB3, SPOP, ENSG00000250282, TMEM92-AS1, TRIM25, AC015912.3, AKAP1, AKAP1-DT, AC015813.4, MKS1,
LPO, LOC105371841, RNF43, SEPTIN4, LOC124904154, PRR11, SKA2, AC025048.1, AC005821.2, SNORD104, SNHG25, SNORA50C, ENSG00000281311, GNA13, RN7SL622P, AC007423.1, CDC42EP4, CDR2L, MRPL58, TMEM94, CYGB, AC015802.5, JMJD6, METTL23, MFSD11,
SRSF2, MGAT5B, AC111182.2, LINC01987, ENSG00000267737, RBFOX3, CBX4, ENSG00000280351, PDE6G, AC145207.1, NARF, NARF-AS2, EMILIN2, ENSG00000289061, LPIN2, MYL12A, AP005329.3, ZBTB14, AP005432.1, RNA5SP449, IMPA2, CEP76, PSMG2, CABLES1, CDH2,
AC021517.2, C18orf54, STARD6, LINC01929, TXNL1, WDR7, ZCCHC2, BCL2, LINC01775, AC004637.1, STAP2, PNPLA6, MARCHF2, ICAM3, RAVER1, AC114271.1, CACNA1A, ENSG00000141858, ENSG00000289330, AC005759.1, ENSG00000280121, CRTC1, GATAD2A, BNIP3P16, ZNF430,
ZNF276-AS1, LINC00662, LINC02987, POP4, AC008798.2, AC008738.5, KCTD15, ZNF850, ZNF850-DT, ZNF790-AS1, ECH1, RINL, PRX, SERTAD1, AC010271.2, RAB4B, ENSG00000171570, ARHGEF1, GSK3A, ENSG00000279539, ERCC1, FOXA3, DACT3, DACT3-AS1, ARHGAP35,
PPFIA3, FLT3LG, ENSG00000273189, ENSG00000267905, PPP2R1A, ZNF765, PPP6R1, BRSK1, ENSG00000267706, AC020922.3, SSC5D, ERVK3-1, AC079779.1, SH3YL1, COLEC11, RSAD2, CMPK2, ENSG00000236790, IAH1, LINC01376, MIR4757, TTC32, ENSG00000271991, AC012065.1, ENSG00000235497,
KHK, SLC30A3, ZNF513, NRBP1, CCDC121, GPN1, FOSL2-AS1, TOGARAM2, ENSG00000235997, LOC375196, ZFP36L2, LINC01126, ENSG00000228481, CALM2, ENSG00000273269, RNU6-221P, EFEMP1, PAPOLG, ENSG00000237522, FAM161A, TMEM17, EHBP1, ENSG00000284932, AAK1, MCEE,
MPHOSPH10, CYP26B1, NOTO, ALMS1, ENSG00000285068, C2orf81, DOK1, M1AP, IMMT, AC009309.1, KDM3A, RNF103, ENSG00000266931, ANAPC1P2, AC092651.3, EIF2AK3-DT, IGKC, ENSG00000248821, ARID5A, ANKRD36B, CRACDL, TXNDC9, CREG2, IL1R1, TGFBRAP1,
BCL2L11, RPL34P8, ENSG00000227842, ZC3H6, SLC20A1, ENSG00000237753, RALB, LIMS2, ENSG00000227632, MANEALP1, ENSG00000275372, KIF5C, RBM43, ARL6IP6, ACVR1C, PLA2R1, RNA5SP111, G6PC2, KLHL41, ENSG00000213981, SLC25A12, DLX1, CIRSR, SCRN3, ENSG00000287149,
FRZB, ZC3H15, NAB1, AC006460.2, CFLAR, ABI2, AC080075.1, KLF7, IKZF2, AC079610.1, TNS1-AS1, DNPEP, RNF228, RNU6-268P, ARMC9, LOC101927896, AC084030.1, BOK, LOC105373974, NRSN2-AS1, PCED1A, VPS16, SLC4A11, AL109976.1, ENSG00000289505,
BTBD3, ESF1, NDUFAF5, FLRT3, DSTN, RRBP1, LOC124904880, INSM1, CST3, DYNLRB1, PHF20, SRC, CTNNBL1, L3MBTL1, ENSG00000289172, AL133230.1, PFDN4, PRELID3B, PPP1R3D, FAM217B, MIR3195, DIDO1, YTHDF1, IQSEC3P3, MIS18A,
CFAP298-TCP10L, EPCIP, DONSON, RNA5SP491, PIGP, ZBTB21, KRTAP12-5P, ENSG00000236382, C21orf58, ENSG00000289511, TMEM121B, LINC01664, CLDN5, DGCR8, DGCR6L, AC007663.3, KLHL22, ENSG00000289564, ZNF280B, GNAZ, MIF, CRYBB2P1, GAS2L1, OSBP2, SMTN,
SELENOM, YWHAH, YWHAH-AS1, ENSG00000236054, MYH9, RAC2, GCAT, MAFF, ADSL, ENSG00000284431, ZC3H7B, SEPTIN3, SNORD13P1, Z85994.1, WNT7B, ENSG00000278881, BX539320.1, SELENOO, TRABD-AS1, BHLHE40, BHLHE40-AS1, CPNE9, IL17RC, ENSG00000288550, PRRT3,
CAND2, XPC, LSM3, AC093496.1, AC090953.2, C11orf98P3, TOP2B, MIR4442, SLC4A7, CMC1, CCK, AC018358.1, ANO10, ZNF445, CDC25A, IP6K2, AMIGO3, MIR5193, RFT1, WNT5A-AS1, MITF, FAM86DP, LINC02018, EPHA3, NSUN3,
DHFR2, ST3GAL6, RPL24, ENSG00000244119, LINC01215, PLCXD2, ABHD10, USF3, MIR198, ZNF148, OSBPL11, C3orf22, SEC61A1, ATP2C1, AC107027.3, RPS17P10, KCNAB1, TIPARP, LINC00886, VEPH1, C3orf80, RPL23AP42, AC007849.1, LRRC34, LRRIQ4,
MIR6828, ECT2, PIK3CA, PIK3CA-DT, USP13, B3GNT5, CAMK2N2, EIF4G1, ENSG00000289385, TMEM44, ENSG00000229334, XXYLT1-AS2, RN7SL36P, ACAP2, NAA50P2, CTBP1-DT, TACC3, TMEM129, NELFA, RNA5SP155, TBC1D19, ENSG00000289761, UCHL1, UCHL1-DT, GABRA2,
ENSG00000249330, FRYL, DCUN1D4, CLOCK, ENSG00000272969, PAICS, PPAT, IGFBP7, IGFBP7-AS1, AC111197.1, ADAMTS3, G3BP2, NUP54, ENSG00000286074, SCARB2, RASGEF1B, AC131944.1, ENSG00000289034, EIF4E, METAP1, AC096577.1, ENSG00000288685, AP1AR, ENSG00000260526, TRAM1L1,
SEC24D, CCNA2, FGF2, AFG2A, NUDT6, JADE1, ENSG00000288785, TBC1D9, SMARCA5, ENSG00000151611, ENSG00000249245, AC097372.1, TMEM184C, ENSG00000251298, AC112242.2, LINC02273, TMEM131L, GUCY1A1, GRIA2, AADAT, CEP44, AC079766.1, CDKN2AIP, SLC25A4, AHRR,
BRD9, TRIP13, LOC646012, CDH6, C5orf22, DROSHA, MOCS2, MOCS2-DT, ARL15, ENSG00000288957, ESM1, IL6ST, IL6ST-DT, LOC101928505, DEPDC1B, ENSG00000287434, ENSG00000288643, NLN, SGTB, ENSG00000249057, ENSG00000229666, GTF2H2C, AC093278.2, FAM169A, ENSG00000271714,
GCNT4, MSH3, DHFR, ENSG00000248794, GLRX, ENSG00000251193, EFNA5, LOC124900207, EPB41L4A-AS3, PRR16, LMNB1, ENSG00000251680, SEPTIN8, TCF7, DDX46, PAIP2, AC008667.1, HBEGF, DIAPH1, SPRY4, PRELID2, CSNK1A1, NIPAL4, ENSG00000285868, LOC102546299,
SMIM23, ERGIC1, ENSG00000289493, BOD1, UIMC1, GRK6, FAM193B, HNRNPH1, ZFP62, ENSG00000250900, MYLK4, NQO2, NQO2-AS1, PRP4K, AL138831.1, TXNDC5, GCNT2, E2F3, ENSG00000260455, C6orf62, LINC02828, H2BC5, ENSG00000289117, ENSG00000291338, H2AC9P,
H2BC9, H3C10, H3C11, ZSCAN16, ZSCAN9, ZSCAN23, DDX39BP2, TRIM10, DDX39B, DDX39B-AS1, SNORD84, HCG25, ENSG00000289975, DEF6, MAPK14, SRSF3, ENSG00000218986, CCND3, TAF8, TMEM63B, MRPL14, HSP90AB1, GCLC, PRIM2, ENSG00000219653,
ENSG00000219669, RIMS1, ENSG00000289286, LOC101928516, PHIP, AL356776.2, RPSAP72, LOC124900219, SNHG5, ASCC3, ENSG00000260000, PREP, ENSG00000286084, AL390208.1, LAMA4, LOC105377953, TSPYL1, MCM9, AL137009.1, NCOA7, TRMT11, MTCL3, ENSG00000255330, L3MBTL3, TCF21,
PDE7B, LINC02941, ENSG00000217495, FUCA2, STX11, AL445123.1, PLEKHG1, SYNJ2-IT1, AL139330.1, WTAP, ENSG00000292246, QKI, ENSG00000112541, AFDN, LINC01558, PHF10, AL354892.1, AL354892.2, FAM120B, ENSG00000205971, ENSG00000230914, LFNG, RNF216P1, ENSG00000288620, RNF216,
ARL4A, IGF2BP3, ENSG00000289109, HOXA11, HOXA11-AS, ENSG00000273961, ENSG00000276496, ENSG00000277966, ENSG00000278334, CHN2, ENSG00000225264, DPY19L2P3, MTURN, LOC105375216, MINDY4, AQP1, AC007350.1, ELMO1, ENSG00000231916, LOC100422519, ENSG00000233225, LOC124901619, POLD2, ZMIZ2, LINC01447,
C7orf57, EGFR, ENSG00000239985, CCT6A3P, RABGEF1, AC027644.3, TBL2, CLIP2, ENSG00000287815, CCL26, TMEM120A, RSBN1L, APTR, VPS50, SLC25A13, ZSCAN25, MIR25, MIR93, MIR106B, AC073842.1, GAL3ST4, PMPCB, CTB-30L5.1, LRRN3, CAV2,
CAV2-DT, CPED1, NDUFA5, SND1, ENSG00000240790, KDM7A-DT, RNU1-58P, TRBV5-6, MNX1, ENSG00000243479, ENSG00000253853, MIR124-1HG, ASAH1, ENSG00000245281, PSD3-AS1, LGI3, SLC25A37, ZNF395, DUSP4, RBPMS, BAG4, LSM1, ENSG00000253665, SFRP1, POMK,
ENSG00000253330, CHCHD7, PLAG1, GGH, STAU2, ELOC, RNU6-1300P, AC087627.1, ENSG00000270866, LINC01109, ZBTB10, ENSG00000253677, CPNE3, RMDN1, ENSG00000275386, KCNS2, AP000424.2, YWHAZ, SLEAR, RRM2B, ENSG00000246263, LOC101927245, RIMS2, DSCC1, SNTB1-AS2,
SNTB1, ENSG00000272502, ENSG00000278324, ENSG00000253225, CHRAC1, PTP4A3, ARC, ENSG00000289411, LYPD2, LY6S-AS1, MINCR, EPPK1, MIR661, DGAT1, AC084125.1, TMEM276-ZFTRAF1, PPP1R16A, CDC37L1, CDC37L1-DT, IL33, PSIP1, MTAP, ENSG00000264545, ELAVL2, AL161628.1,
TUSC1, B4GALT1, B4GALT1-AS1, SPINK4, PRSS3, CNTFR-AS1, FRG1HP, APBA1, AL162412.1, ABHD17B, C9orf85, RFK, C9orf153, FBP2P1, CDK20, ENSG00000231799, IPPK, ENSG00000158169, LOC158434, ZNF367, HABP4, CORO2A, TBC1D2, CAVIN4, TEX48,
PAPPA, RABGAP1, ENSG00000286718, DPM2, DYNC2I2, ENDOG, FAM78A, VAV2, BRD3OS, AL669970.2, KCNT1, TRAF2, MIR4479, LCNL1, SLC25A6, FRMPD4, ENSG00000273800, ASB9, RBBP7, BCLAF3, PHEX, CXorf58, APOO, AL592164.1, LINC03053,
CXorf38, MED14, ENSG00000234636, USP9X, CASK, SLC35A2, WDR45, ENSG00000288053, PJA1, IGBP1, RPS4X, UPRT, KLHL4, PAK3, ZCCHC12, SLC25A5, SLC25A5-AS1, LAMP2, CUL4B, MCTS1, LOC105373334, MOSPD1, RTL8B, RTL8C, FHL1,
HMGB3, TREX2, HAUS7, IDH3G, SLC10A3, DKC1, FAM87B, ENSG00000290784, AL645608.2, AL590822.1, TP73-AS2, PARK7, LOC124900441, PIK3CD, TMEM274P, SRM, AC254633.1, ZBTB17, ENSG00000291077, RNU1-2, TMCO4, RNF186, RNF186-AS1, OTUD3, MUL1,
HP1BP3, ECE1-AS1, E2F2, NIPAL3, MACO1, SELENON, MTFR1L, ENSG00000278572, UBXN11, CD52, RPS6KA1, TRNP1, FAM76A, AL020997.5, TMEM200B, ENSG00000277916, RN7SL371P, ENSG00000284543, TMEM39B, AL445248.1, TXLNA, ZBTB8A, NHSL3, S100PBP, YARS1,
TMEM54, MYCBP, HPCAL4, MFSD2A, ENSG00000213172, SLFNL1, SCMH1, SCMH1-DT, ENSG00000204060, ENSG00000288955, ARTN, SLC6A9, RNU5E-6P, EIF2B3, TESK2, ENSG00000288208, NASP, ENSG00000289407, TMEM69, LRRC41, ENSG00000225779, ATPAF1, FOXD2-AS1, FOXD2, LINC01562,
BTF3L4, MRPL37, CYB5R5, SSBP3, RPL23AP85, PRKAA2, NFIA, RNU6-1177P, KANK4, ATG4C, CACHD1, ENSG00000234784, LINC01359, IL12RB2, GADD45A, GNG12-AS1, AL353771.1, ANKRD13C, ANKRD13C-DT, AL513166.1, LRRC53, ENSG00000289881, DNAI3, DDAH1, AC092807.2
